Disease: Knee Osteoarthritis
Species: Homo sapiens
Database: Rat Genome Database disease ontology annotations
Description: Noninflammatory degenerative disease of the knee joint consisting of three large categories: conditions that block normal synchronous movement, conditions that produce abnormal pathways of motion, and conditions that cause stress concentration resulting in changes to articular cartilage. (Crenshaw, Campbell's Operative Orthopaedics, 8th ed, p2019)
Identifier: DOID:9002331
Synonyms: osteoarthritis of knee; osteoarthritis of knees
Parent terms: is a osteoarthritis
Evidence codes: EXP inferred from experiment; IAGP association of genotype and phenotype; IDA direct assay; IEA electronic annotation; IEP expression pattern; ISO sequence orthology

Genes annotated directly (52):
- TGFA (transforming growth factor alpha): IEP PMID:17968906
- BGLAP (bone gamma-carboxyglutamate protein): IEP PMID:22294259; ISO PMID:21387139
- DGAT2 (diacylglycerol O-acyltransferase 2): severity, IEP PMID:21765106
- CD36 (CD36 molecule (CD36 blood group)): ISO PMID:19342682 | disease progression, IEP PMID:21765106
- FGFR3 (fibroblast growth factor receptor 3): treatment, ISO PMID:27159076
- RPL13 (ribosomal protein L13): IAGP from ClinVar PMID:23956136
- EPAS1 (endothelial PAS domain protein 1): IAGP PMID:20495570
- BCL2 (BCL2 apoptosis regulator): treatment, ISO PMID:20131282
- LEP (leptin): IEP PMID:23575542
- PENK (proenkephalin): treatment, ISO PMID:21928671
- DKK1 (dickkopf Wnt signaling pathway inhibitor 1): ISO PMID:20131282
- SBNO1 (strawberry notch homolog 1): EXP from CTD PMID:30374069
- CCR2 (C-C motif chemokine receptor 2): ISO PMID:23185004
- ANXA2 (annexin A2): disease progression, IEP PMID:10903884
- MIR219A1 (microRNA 219a-1): EXP from CTD PMID:35962723
- MMP3 (matrix metallopeptidase 3): treatment, ISO PMID:22114772
- B2M (beta-2-microglobulin): IEP PMID:18795399
- AR (androgen receptor): IAGP PMID:16098017
- KL (klotho): susceptibility, IAGP PMID:18465812
- LPAR1 (lysophosphatidic acid receptor 1): susceptibility, IAGP PMID:18325907
- PTGES (prostaglandin E synthase): ISO PMID:17530714
- EFEMP1 (EGF-like fibulin extracellular matrix protein 1): IEP PMID:22275171
- ESR1 (estrogen receptor 1): IAGP PMID:15380041; IAGP PMID:16098017; IAGP PMID:20128071; 1 more
- GDF5 (growth differentiation factor 5): EXP from CTD PMID:30374069
- ANXA5 (annexin A5): disease progression, IEP PMID:10903884
- IGF1R (insulin like growth factor 1 receptor): IEP PMID:8948288
- SLC26A2 (solute carrier family 26 member 2): susceptibility, IAGP PMID:11558903
- IL2 (interleukin 2): severity, IEP PMID:22035391
- CYP19A1 (cytochrome P450 family 19 subfamily A member 1): IAGP PMID:20417295
- CHI3L1 (chitinase 3 like 1): ISO PMID:25308850
- CHIT1 (chitinase 1): ISO PMID:25308850
- VDR (vitamin D receptor): IEA from GAD PMID:15118671
- IL4 (interleukin 4): ISO PMID:18182309 | susceptibility, IAGP PMID:24406619
- IGF1 (insulin like growth factor 1): IEP PMID:20633672; ISO PMID:9497937 | disease progression, IEP PMID:8461919 | severity, ISO PMID:17133593
- HMGB2 (high mobility group box 2): IEP PMID:19139395 | severity, ISO PMID:19139395
- MMP1 (matrix metallopeptidase 1): treatment, ISO PMID:21167838
- EPO (erythropoietin): treatment, IDA PMID:25422652
- CTNNB1 (catenin beta 1): ISO PMID:22702043
- LTBP1 (latent transforming growth factor beta binding protein 1): EXP from CTD PMID:30374069
- EEF1A1 (eukaryotic translation elongation factor 1 alpha 1): ISO PMID:25435813
- HMGB1 (high mobility group box 1): IEP PMID:19139395 | severity, IEP PMID:21968272
- LEPR (leptin receptor): IEP PMID:23575542 | susceptibility, IAGP PMID:23575542
- DDR2 (discoidin domain receptor tyrosine kinase 2): ameliorates, ISO PMID:31258642
- IL1A (interleukin 1 alpha): IEP PMID:9034998; ISO PMID:24534736; ISO PMID:9497937
- GSR (glutathione-disulfide reductase): IEP PMID:16289733
- MMP13 (matrix metallopeptidase 13): ameliorates, ISO PMID:31258642
- HSP90AA1 (heat shock protein 90 alpha family class A member 1): IEP PMID:16139532; ISO PMID:9497939
- ESR2 (estrogen receptor 2): IAGP PMID:16098017
- WWP2 (WW domain containing E3 ubiquitin protein ligase 2): EXP from CTD PMID:30374069
- ASPN (asporin): IEP PMID:15640800 | severity, IAGP PMID:15640800
- F2 (coagulation factor II, thrombin): IDA PMID:21041276
- BAX (BCL2 associated X, apoptosis regulator): treatment, ISO PMID:20131282

Shown not to apply (1):
- EPAS1 : no association, IAGP PMID:22247019
